early-onset Parkinson's disease
Danio rerio, Alliance of Genome Resources disease annotations

A Parkinson's disease characterized by onset of motor symptoms earlier than typically seen, usually prior to 50 years of age.

Identifier: DOID:0060894
Synonyms: early-onset Parkinson disease; young-onset Parkinson disease
Parent terms: is a Parkinson's disease
Child terms with annotated genes: Parkinson's disease 2 (4); Parkinson's disease 6 (6); Parkinson's disease 7 (1); Parkinson's disease 15 (1); Kufor-Rakeb syndrome (2); Parkinson's disease 19A (2); juvenile-onset Parkinson's disease (2); Parkinson's disease 23 (2); Parkinson's disease 20 (1); Parkinson's disease 25 (1); Waisman syndrome (2)
Evidence codes: IEA electronic annotation; TAS traceable author statement

Associated genes (9):
- fcho1 (FCH and mu domain containing endocytic adaptor 1): implicated via orthology, IEA based on Sgip1 (Dme)
- fcho2 (FCH and mu domain containing endocytic adaptor 2): implicated via orthology, IEA based on Sgip1 (Dme)
- park7 (parkinson protein 7): implicated via orthology, IEA based on DJ-1α (Dme), dj-1β (Dme)
- pink1 (PTEN induced kinase 1): implicated via orthology, IEA based on Pink1 (Dme) | implicated, TAS (sh397) PMID:27859782
- psen1 (presenilin 1): implicated via orthology, IEA based on Psn (Dme)
- psen2 (presenilin 2): implicated via orthology, IEA based on Psn (Dme)
- sgip1a (SH3GL interacting endocytic adaptor 1a): implicated via orthology, IEA based on Sgip1 (Dme)
- sgip1b (SH3GL interacting endocytic adaptor 1b): implicated via orthology, IEA based on Sgip1 (Dme)
- synj1 (synaptojanin 1): implicated via orthology, IEA based on unc-26 (Cel)

Further genes annotated to more specific terms (18):
atp13a2, atp13a3, mul3, rab39bb, mtfp1, ptpa, mul2, mfn1a, vps13a, mfn1b, fbxo7, dnajc6, gak, mul1, prkn, mfn2, vps13c, rab39ba
